Organism: Candida parapsilosis CDC317
Source: Gene Ontology annotations
Aspect: biological process
Evidence codes: IEA electronic annotation

Genes annotated directly: acts upstream of or within, IEA (47):
VTI1, SSO2, APM1, SEC27, CPAR2_302920, SEC26, CPAR2_303480, PEP12, CPAR2_400430, SEC21, APL5, YKT6, CHC1, GGA2, CPAR2_101040, SEC1, CPAR2_103430, UFE1, CPAR2_808900, APS3, CPAR2_403530, VPS17, CPAR2_201560, VPS33, CPAR2_106490,
SFT2, CPAR2_106150, CPAR2_603580, APL4, CPAR2_503180, CPAR2_501300, APM4, CPAR2_601600, USO1, CPAR2_400550, CPAR2_202380, VAM3, CPAR2_105900, CPAR2_600570, APL2, CPAR2_501200, CPAR2_203120, TLG2, CPAR2_200200, CPAR2_208730, CPAR2_600850, CPAR2_700320

Further genes annotated to more specific terms (42):
- BOI2 (Boi2p)
- BRO1 (Bro1p)
- BUD7 (exomer complex subunit)
- BZZ1 (Bzz1p)
- CPAR2_100630 (ESCRT-II subunit protein)
- CPAR2_101560 (uncharacterized protein)
- CPAR2_106390 (uncharacterized protein)
- CPAR2_200450 (TRAPP subunit)
- CPAR2_210640 (TRAPP complex core subunit)
- CPAR2_211220 (uncharacterized protein)
- CPAR2_211540 (uncharacterized protein)
- CPAR2_212950 (uncharacterized protein)
- CPAR2_402530 (uncharacterized protein)
- CPAR2_500670
- CPAR2_501080 (uncharacterized protein)
- CPAR2_502330 (coatomer subunit epsilon)
- CPAR2_702580 (uncharacterized protein)
- CPAR2_805310 (uncharacterized protein)
- ENT3 (Ent3p)
- ERD1 (Erd1p)
- GEA2 (Arf family guanine nucleotide exchange factor)
- HOF1 (formin-binding protein)
- HSE1 (ESCRT-0 subunit protein)
- PEP1 (type I sorting receptor)
- PGA63 (Pga63p)
- RGD1 (Rgd1p)
- RIM20 (Rim20p)
- SAR1 (Arf family GTPase)
- SEC14 (phosphatidylinositol/phosphatidylcholine transfer protein)
- SEC23 (GTPase-activating protein)
- SEC24 (COPII subunit)
- SNF7 (ESCRT-III subunit protein)
- TIP20 (Tip20p)
- TRS33 (Trs33p)
- VPS2 (ESCRT-III subunit protein)
- VPS20 (ESCRT-III subunit protein)
- VPS22 (ESCRT-II subunit protein)
- VPS24 (ESCRT-III subunit protein)
- VPS27 (ESCRT-0 subunit protein)
- VPS28 (ESCRT-I subunit protein)
- VPS36 (ESCRT-II subunit protein)
- VPS4 (AAA family ATPase)

GO term: vesicle-mediated transport
A cellular transport process in which transported substances are moved in membrane-bounded vesicles; transported substances are enclosed in the vesicle lumen or located in the vesicle membrane. The process begins with a step that directs a substance to the forming vesicle, and includes vesicle budding and coating. Vesicles are then targeted to, and fuse with, an acceptor membrane.
Identifier: GO:0016192
Synonyms: vesicle transport; vesicular transport
Parent terms: is a transport; is a cellular process
Child terms with annotated genes: exocytosis (3); receptor-mediated endocytosis (6); vesicle budding from membrane (1); vesicle fusion (1); endosomal transport (16); late endosome to vacuole transport (11); Golgi vesicle transport (25); multivesicular body sorting pathway (13); vesicle-mediated transport to the plasma membrane (7)
